Organism: Rattus norvegicus
Source: PathWhiz, Enrichment Map gene sets
Note: members projected from human orthologs

Genes (21):
Ugcg, B4galt6, Arsa, Enpp7, Acer1, Sgpl1, Galc, Sptlc1, Acer3, Cerk, Sphk2, Glb1, Kdsr, Ugt8, Neu3, Degs2, Plpp1, Sgms1, Sptlc2, Sgpp2, Gla

Pathway: Krabbe Disease
Identifier: PW000502
